Organism: Canis lupus familiaris
Source: Gene Ontology annotations
Aspect: biological process
Evidence codes: ISS sequence or structural similarity

Genes annotated directly (1):
- SCN1B: involved in, ISS

GO term: positive regulation of voltage-gated sodium channel activity
Any process that activates or increases the frequency, rate or extent of voltage-gated sodium channel activity.
Identifier: GO:1905152
Synonyms: positive regulation of voltage gated sodium channel activity; positive regulation of voltage-dependent sodium channel activity; positive regulation of voltage-gated sodium ion channel activity; positive regulation of voltage-sensitive sodium channel; up regulation of voltage gated sodium channel activity; up regulation of voltage-dependent sodium channel activity
Parent terms: is a regulation of voltage-gated sodium channel activity; is a positive regulation of sodium ion transmembrane transporter activity; is a positive regulation of cation channel activity
